Gene set: Chronic myeloproliferative disorders
Species: Homo sapiens
Database: Enrichr library Rare Diseases AutoRIF Gene Lists
Set type: genes associated with a disease
Resource: https://amp.pharm.mssm.edu/geneshot/

Genes (104):
- ABCB1 (ATP binding cassette subfamily B member 1)
- ABCG2 (ATP binding cassette subfamily G member 2 (JR blood group))
- ABL1 (ABL proto-oncogene 1, non-receptor tyrosine kinase)
- ARHGEF1 (Rho guanine nucleotide exchange factor 1)
- ASXL1 (ASXL transcriptional regulator 1)
- BAD (BCL2 associated agonist of cell death)
- BAX (BCL2 associated X, apoptosis regulator)
- BCL2 (BCL2 apoptosis regulator)
- BCL2L1 (BCL2 like 1)
- BCL2L11 (BCL2 like 11)
- BCR (BCR activator of RhoGEF and GTPase)
- BID (BH3 interacting domain death agonist)
- BIRC5 (baculoviral IAP repeat containing 5)
- BRAF (B-Raf proto-oncogene, serine/threonine kinase)
- CALR (calreticulin)
- CASP3 (caspase 3)
- CASP8 (caspase 8)
- CBL (Cbl proto-oncogene)
- CD14 (CD14 molecule)
- CD19 (CD19 molecule)
- CD33 (CD33 molecule)
- CD34 (CD34 molecule)
- CD38 (CD38 molecule)
- CD4 (CD4 molecule)
- CD44 (CD44 molecule (IN blood group))
- CDKN1A (cyclin dependent kinase inhibitor 1A)
- CDKN1B (cyclin dependent kinase inhibitor 1B)
- CDKN2A (cyclin dependent kinase inhibitor 2A)
- CEBPA (CCAAT enhancer binding protein alpha)
- CEL (carboxyl ester lipase)
- CIC (capicua transcriptional repressor)
- CRK (CRK proto-oncogene, adaptor protein)
- CRKL (CRK like proto-oncogene, adaptor protein)
- CSF3R (colony stimulating factor 3 receptor)
- CTNNB1 (catenin beta 1)
- CXCL12 (C-X-C motif chemokine ligand 12)
- CXCR4 (C-X-C motif chemokine receptor 4)
- CYP3A4 (cytochrome P450 family 3 subfamily A member 4)
- CYP3A5 (cytochrome P450 family 3 subfamily A member 5)
- DNMT3A (DNA methyltransferase 3 alpha)
- EFS (embryonal Fyn-associated substrate)
- EGFR (epidermal growth factor receptor)
- ELN (elastin)
- EPO (erythropoietin)
- ETV6 (ETS variant transcription factor 6)
- EZH2 (enhancer of zeste 2 polycomb repressive complex 2 subunit)
- F3 (coagulation factor III, tissue factor)
- FAS (Fas cell surface death receptor)
- FGFR1 (fibroblast growth factor receptor 1)
- FIP1L1 (factor interacting with PAPOLA and CPSF1)
- FLT3 (fms related receptor tyrosine kinase 3)
- GALE (UDP-galactose-4-epimerase)
- GAN (gigaxonin)
- GRB2 (growth factor receptor bound protein 2)
- GSTM1 (glutathione S-transferase mu 1)
- GSTT1 (glutathione S-transferase theta 1)
- HCK (HCK proto-oncogene, Src family tyrosine kinase)
- HLA-A (major histocompatibility complex, class I, A)
- HLA-B (major histocompatibility complex, class I, B)
- HLA-DRB1 (major histocompatibility complex, class II, DR beta 1)
- HP (haptoglobin)
- IDH1 (isocitrate dehydrogenase (NADP(+)) 1)
- IKZF1 (IKAROS family zinc finger 1)
- ITCH (itchy E3 ubiquitin protein ligase)
- JAK1 (Janus kinase 1)
- JAK2 (Janus kinase 2)
- KIT (KIT proto-oncogene, receptor tyrosine kinase)
- KRAS (KRas proto-oncogene, GTPase)
- LYN (LYN proto-oncogene, Src family tyrosine kinase)
- MDM2 (MDM2 proto-oncogene)
- MECOM (MDS1 and EVI1 complex locus)
- MPL (MPL proto-oncogene, thrombopoietin receptor)
- MSC (musculin)
- MTHFR (methylenetetrahydrofolate reductase)
- MTOR (mechanistic target of rapamycin kinase)
- MYC (MYC proto-oncogene, bHLH transcription factor)
- NPM1 (nucleophosmin 1)
- NRM (nurim)
- PAH (phenylalanine hydroxylase)
- PDGFRA (platelet derived growth factor receptor alpha)
- PDGFRB (platelet derived growth factor receptor beta)
- PGP (phosphoglycolate phosphatase)
- PML (PML nuclear body scaffold)
- PRAME (PRAME nuclear receptor transcriptional regulator)
- PTEN (phosphatase and tensin homolog)
- REN (renin)
- RHO (rhodopsin)
- RUNX1 (RUNX family transcription factor 1)
- SCD (stearoyl-CoA desaturase)
- SCT (secretin)
- SETBP1 (SET binding protein 1)
- SKI (SKI proto-oncogene)
- SLC22A1 (solute carrier family 22 member 1)
- SRC (SRC proto-oncogene, non-receptor tyrosine kinase)
- SRSF2 (serine and arginine rich splicing factor 2)
- STAT3 (signal transducer and activator of transcription 3)
- STAT5A (signal transducer and activator of transcription 5A)
- TET2 (tet methylcytosine dioxygenase 2)
- TLE5 (TLE family member 5, transcriptional modulator)
- TNF (tumor necrosis factor)
- TP53 (tumor protein p53)
- VEGFA (vascular endothelial growth factor A)
- WT1 (WT1 transcription factor)
- XIAP (X-linked inhibitor of apoptosis)
